Ubtf (upstream binding transcription factor, RNA polymerase I) (part 1 of 2)
Mus musculus, TFLink, small- and large-scale evidence

Targets (5876):
1110004F10Rik, 1600014C23Rik, 1700056E22Rik, 1810010H24Rik, 1810049J17Rik, 1810062G17Rik, 2010109A12Rik, 2310009B15Rik, 2310057M21Rik, 2310061I04Rik, 2510039O18Rik, 2810408A11Rik, 2900026A02Rik, 3110070M22Rik, 4930404H24Rik, 4930503L19Rik, 4930519P11Rik, 4930524J08Rik, 4930558K02Rik, 4931422A03Rik, 4933406P04Rik, 4933408J17Rik, 4933424G06Rik, 4933428G20Rik, 5730522E02Rik,
6330409D20Rik, 6430548M08Rik, 6430550D23Rik, 9030612E09Rik, 9130213A22Rik, 9530068E07Rik, A130057D12Rik, A330017A19Rik, A530084C06Rik, A930033H14Rik, AA474408, Aaas, Aagab, Aak1, Aamdc, Aamp, Aatf, Aatk, Abca2, Abca5, Abcb10, Abcb4, Abcb6, Abcb9, Abcc1,
Abcc4, Abcc5, Abcd1, Abcd3, Abcg1, Abcg2, Abcg4, Abhd10, Abhd12, Abhd15, Abhd17a, Abhd17b, Abhd17c, Abhd3, Abhd5, Abi2, Abl1, Abl2, Ablim1, Abr, Abtb1, Abtb3, Acaa2, Acaca, Acad10,
Acadl, Acadm, Acads, Acap3, Acat2, Acbd3, Acbd4, Acbd5, Accs, Acd, Acer2, Acer3, Ackr3, Acot13, Acot4, Acot7, Acox1, Acsl1, Acsl6, Acss1, Acss2, Actb, Actg1, Actl6a, Actn1,
Actn4, Actr10, Actr1b, Actr2, Actr3, Acvr1, Acvr1b, Acvr1c, Acvr2a, Acvr2b, Adad1, Adam10, Adam11, Adam15, Adam17, Adam22, Adam23, Adam9, Adamts2, Adamts20, Adamts8, Adamts9, Adamtsl5, Adap1, Adar,
Adarb1, Adck2, Adcy3, Adcy5, Adcy7, Adcy9, Add1, Add2, Add3, Adgra2, Adgra3, Adgrb1, Adgrb2, Adgrb3, Adgre5, Adgrg1, Adgrg5, Adgrl1, Adgrl2, Adgrl3, Adh5, Adipor1, Adnp, Ado, Adprh,
Adprm, Adra1b, Adra1d, Adrb1, Adrb2, Adrm1, Adss1, Adss2, Aebp2, Afap1, Afdn, Aff1, Aff2, Aff4, Afg1l, Afg2a, Afg3l1, Afg3l2, Agap1, Agap3, Agbl3, Agbl5, Agfg1, Agk, Agl,
Ago1, Ago2, Ago3, Ago4, Agpat2, Agpat3, Agpat5, Agps, Agrn, Agrp, Agtpbp1, Ahctf1, Ahcyl1, Ahcyl2, Ahdc1, Ahnak, Ahsa2, Aifm3, Aig1, Aimp1, Aip, Ak3, Ak4, Ak6, Akain1,
Akap11, Akap13, Akap5, Akap7, Akap9, Akirin1, Akirin2, Akr1b1, Akr7a5, Akt1, Akt3, Alad, Alcam, Aldh1a2, Aldh3a2, Aldh4a1, Aldh7a1, Alg10, Alg11, Alg12, Alg2, Alg5, Alkbh2, Alpl, Als2cl,
Alx3, Alyref, Amdhd1, Amer3, Amfr, Amigo1, Amigo2, Ammecr1, Ammecr1l, Amotl1, Anapc11, Anapc13, Anapc4, Angel1, Angel2, Ank, Ank1, Ank2, Ankhd1, Ankib1, Ankle2, Ankmy2, Ankra2, Ankrd10, Ankrd12,
Ankrd13a, Ankrd13b, Ankrd13c, Ankrd13d, Ankrd17, Ankrd24, Ankrd28, Ankrd29, Ankrd33b, Ankrd34b, Ankrd37, Ankrd40, Ankrd44, Ankrd46, Ankrd50, Ankrd52, Ankrd54, Ankrd6, Ankrd60, Ankrd9, Anks1, Anks1b, Ano1, Ano10, Ano6,
Ano8, Anp32a, Anp32b, Anp32e, Anpep, Antkmt, Antxr2, Anxa11, Anxa5, Ap1ar, Ap1b1, Ap1g1, Ap1s2, Ap2a2, Ap3b1, Ap3m2, Ap3s1, Ap3s2, Ap4m1, Ap4s1, Ap5b1, Ap5m1, Ap5s1, Apaf1, Apba1,
Apbb1, Apbb1ip, Apbb2, Apc, Apeh, Aph1b, Aph1c, Api5, Aplp1, Apoh, App, Appbp2, Appl1, Appl2, Aqp11, Aqp5, Arap2, Arc, Arf1, Arf2, Arf3, Arf4, Arf5, Arf6, Arfgap2,
Arfgef1, Arfgef2, Arfrp1, Arglu1, Arhgap10, Arhgap12, Arhgap17, Arhgap20, Arhgap21, Arhgap22, Arhgap23, Arhgap26, Arhgap29, Arhgap31, Arhgap33, Arhgap39, Arhgap4, Arhgap44, Arhgdia, Arhgdig, Arhgef1, Arhgef10l, Arhgef11, Arhgef12, Arhgef19,
Arhgef2, Arhgef26, Arhgef28, Arhgef4, Arhgef40, Arhgef5, Arhgef7, Arid1a, Arid1b, Arid2, Arid3b, Arid4a, Arid4b, Arih1, Arih2, Ark2c, Ark2n, Arl15, Arl2bp, Arl4a, Arl4c, Arl5a, Arl5b, Arl8a, Arl8b,
Armc6, Arnt2, Arpc1b, Arpc4, Arpc5, Arpc5l, Arpp19, Arrb1, Arrb2, Arrdc3, Arsb, Arsg, Art4, Arv1, Arvcf, Asah1, Asap1, Asap2, Asb13, Asb3, Ascl4, Asf1a, Ash1l, Ash2l, Asic1,
Asic2, Asic4, Asns, Asph, Asphd1, Aspscr1, Asrgl1, Astn2, Asxl2, Atad2b, Atad3a, Atf1, Atf7ip, Atg10, Atg12, Atg16l2, Atg2a, Atg3, Atg4b, Atg9b, Atl1, Atl2, Atl3, Atn1, Atoh7,
Atoh8, Atosa, Atosb, Atox1, Atp10d, Atp11a, Atp11b, Atp11c, Atp13a2, Atp13a3, Atp1a1, Atp1a3, Atp1b1, Atp1b2, Atp1b3, Atp23, Atp2a2, Atp2a3, Atp2b1, Atp2b2, Atp2c1, Atp2c2, Atp5f1a, Atp5mc2, Atp5mc3,
Atp5pd, Atp5pf, Atp6v0a2, Atp6v0d1, Atp6v1a, Atp6v1g1, Atp7b, Atp8a1, Atp8a2, Atp8b2, Atp8b3, Atpaf1, Atpaf2, Atr, Atraid, Atrn, Atrnl1, Atrx, Atxn1, Atxn1l, Atxn2, Atxn2l, Atxn7l1, Atxn7l2, Atxn7l3,
Atxn7l3b, Auh, Aunip, Aup1, Aurkaip1, Auts2, Aven, Avl9, Avpi1, AW554918, Axin1, Axin2, AY074887, Azin1, B3galnt2, B3galt1, B3galt6, B3gat1, B3gat3, B3glct, B3gnt2, B3gnt5, B3gnt8, B430218F22Rik, B4galnt1,
B4galt1, B4galt2, B4galt4, B4galt5, B4galt7, B4gat1, B930094E09Rik, Bacc1, Bace2, Bach1, Bach2, Bag1, Bag2, Bag5, Bahd1, Baiap2, Baiap2l2, Bambi, Banf1, Bank1, Banp, Bap1, Batf2, Batf3, Baz1a,
Baz2a, Baz2b, Bbc3, Bbip1, Bbof1, Bbs7, Bbx, BC034090, BC049762, Bcan, Bcap29, Bcap31, Bcar1, Bcar3, Bcat2, Bccip, Bckdhb, Bcl10, Bcl11a, Bcl11b, Bcl2, Bcl2l1, Bcl2l11, Bcl2l12, Bcl3,
Bcl6, Bcl7a, Bcl7b, Bcl7c, Bcl9, Bcl9l, Bcor, Bcorl1, Bcr, Bdh1, Bean1, Begain, Bend4, Bend6, Bend7, Best1, Bfar, Bfsp1, Bhlhe40, Bhlhe41, Bhmt2, Bicd2, Bicdl1, Birc2, Birc3,
Birc5, Birc6, Bivm, Blmh, Bloc1s1, Bloc1s6, Bltp1, Bltp3a, Blvra, Bmal1, Bmf, Bmi1, Bmp1, Bmp2, Bmp2k, Bmp6, Bmp7, Bmper, Bmpr1a, Bmpr2, Bms1, Bnc1, Bnc2, Bnip3, Bod1,
Bod1l, Bola3, Boll, Bora, Bptf, Braf, Brap, Brat1, Brcc3, Brd1, Brd10, Brd2, Brd3, Brd4, Brd7, Brf1, Bri3, Bri3bp, Brk1, Brpf1, Brpf3, Brsk1, Brsk2, Brwd1, Bsn,
Btbd1, Btbd10, Btbd2, Btbd3, Btbd6, Btbd8, Btf3, Btf3l4, Btg2, Btg3, Btn1a1, Btrc, Bud31, Bzw1, C1galt1, C1ql1, C1ql4, C1qtnf12, C2, C2cd4c, C2cd5, Ca2, Ca7, Cab39, Cab39l,
Cables2, Cabp1, Cabp7, Cacna1a, Cacna1b, Cacna1c, Cacna1d, Cacna1g, Cacna2d1, Cacna2d3, Cacnb1, Cacnb3, Cacnb4, Cacng4, Cacng7, Cactin, Cacybp, Cad, Cadm2, Cadm4, Cadps2, Calb2, Calcrl, Calhm2, Calm1,
Calm2, Calm3, Camk1d, Camk2b, Camk2d, Camk2g, Camk2n1, Camk2n2, Camkk1, Camkk2, Camsap1, Camsap2, Camta1, Camta2, Cap2, Capn15, Capn2, Capn7, Capns1, Caprin1, Caprin2, Capza1, Capza2, Capzb, Card10,
Card11, Carhsp1, Carm1, Carmil1, Carmil3, Carnmt1, Cars2, Casc3, Casd1, Cask, Caskin1, Casp3, Casp7, Casp9, Casz1, Catsper2, Catspere2, Cav2, Cbarp, Cbfa2t2, Cbfa2t3, Cbfb, Cbl, Cbln1, Cbln2,
Cbln3, Cbr1, Cbx2, Cbx4, Cbx6, Cbx7, Ccdc102a, Ccdc107, Ccdc112, Ccdc116, Ccdc122, Ccdc126, Ccdc134, Ccdc136, Ccdc137, Ccdc14, Ccdc146, Ccdc148, Ccdc149, Ccdc17, Ccdc171, Ccdc18, Ccdc38, Ccdc40, Ccdc47,
Ccdc50, Ccdc6, Ccdc69, Ccdc73, Ccdc74a, Ccdc85b, Ccdc85c, Ccdc88a, Ccdc88c, Ccdc9, Ccdc92, Ccdc92b, Ccin, Ccl25, Ccm2, Ccn2, Ccna2, Ccnc, Ccnd3, Ccne1, Ccne2, Ccnf, Ccng2, Ccni, Ccnj,
Ccnjl, Ccnk, Ccnl1, Ccno, Ccnq, Ccnt2, Ccny, Ccnyl1, Ccpg1, Ccr10, Ccsap, Ccser1, Cct4, Cct8, Ccz1, Cd164, Cd248, Cd24a, Cd276, Cd2ap, Cd47, Cd55, Cd70, Cd81, Cd83,
Cdan1, Cdc14a, Cdc16, Cdc20, Cdc25a, Cdc25b, Cdc27, Cdc34, Cdc37, Cdc37l1, Cdc40, Cdc42bpa, Cdc42bpg, Cdc42ep1, Cdc42ep3, Cdc42se1, Cdc42se2, Cdc50a, Cdc7, Cdc73, Cdca2, Cdca4, Cdca7, Cdca7l, Cdh2,
Cdh24, Cdipt, Cdiptos, Cdk13, Cdk14, Cdk17, Cdk19, Cdk2ap1, Cdk5r1, Cdk5rap1, Cdk6, Cdk8, Cdk9, Cdkal1, Cdkl1, Cdkl3, Cdkn1b, Cdkn1c, Cdkn2a, Cdkn2aip, Cdkn2c, Cdkn2d, Cdon, Cdr2, Cdr2l,
Cds2, Cdv3, Cdx1, Cdyl, Cdyl2, Cebpa, Cebpg, Cecr2, Celf1, Celf2, Celf4, Celf5, Celf6, Celsr1, Celsr2, Celsr3, Cemip2, Cenpb, Cenpc1, Cenpv, Cep112, Cep120, Cep126, Cep131, Cep135,
Cep164, Cep170b, Cep250, Cep350, Cep55, Cep57, Cep57l1, Cep63, Cep68, Cep70, Cep76, Cep83, Cep95, Cerk, Cers2, Cers5, Cert1, Cfap20dc, Cfap210, Cfap298, Cfap97, Cflar, Cftr, Cggbp1, Cgnl1,
Cgref1, Chadl, Chchd4, Chchd5, Chchd7, Chd1, Chd1l, Chd5, Chd6, Chd7, Chd8, Chd9, Chic2, Chid1, Chka, Chmp4b, Chmp5, Chordc1, Chpf, Chpt1, Chrd, Chrdl2, Chrna4, Chrna7, Chst1,
Chst10, Chst11, Chst15, Chst2, Chst3, Chsy1, Chtf8, Chtop, Chuk, Ciao1, Ciapin1, Cib1, Cib2, Cibar1, Cic, Cilk1, Cinp, Cip2a, Cipc, Cirbp, Cisd1, Cisd2, Cisd3, Cish, Cited1,
Cited2, Ciz1, Ckap4, Ckap5, Clcf1, Clcn2, Clcn3, Clcn4, Clcn5, Clcn7, Cldn34c1, Cldnd1, Clec2l, Clec4a2, Clic4, Clint1, Clip1, Clip2, Clk2, Cln5, Cln6, Clns1a, Clock, Clstn1, Clstn2,
Cltb, Cltc, Cluh, Clybl, Cmas, Cmip, Cmpk1, Cmtm4, Cmtm6, Cmtm7, Cnbd2, Cndp2, Cnih2, Cnih3, Cnih4, Cnksr2, Cnn3, Cnnm3, Cnnm4, Cnot11, Cnot2, Cnot6, Cnot6l, Cnot7, Cnot8,
Cnp, Cnppd1, Cnpy3, Cnr1, Cnst, Cntn5, Cntnap1, Cntrl, Coa5, Coa8, Cobl, Cobll1, Cog2, Cog3, Col15a1, Col16a1, Col23a1, Col27a1, Col2a1, Col8a2, Col9a3, Commd1, Commd1b, Commd3, Commd7,
Comt, Comtd1, Cop1, Copg2, Coprs, Cops7a, Cops9, Copz1, Copz2, Coq10b, Coq2, Coq9, Coro1a, Coro1b, Coro1c, Coro2a, Coro2b, Coro6, Cox10, Cox15, Cox18, Cox20, Cox4i1, Cox5a, Coxfa4,
Cpd, Cpeb1, Cpeb2, Cpeb3, Cplane1, Cpm, Cpne1, Cpne2, Cpne3, Cpne5, Cpne7, Cpped1, Cpq, Cpsf1, Cpsf3, Cpsf4, Cpsf6, Cpsf7, Cpt1a, Cpt2, Cptp, Cracd, Cracdl, Crat, Creb1,
Creb3, Creb3l1, Crebl2, Crebrf, Crebzf, Creld2, Crem, Crhr1, Crim1, Crip1, Crip2, Crk, Crlf1, Crlf2, Crlf3, Crls1, Crmp1, Crocc, Crot, Crtac1, Crtap, Crtc1, Crtc2, Crtc3, Cry1,
Cry2, Cryz, Cryzl1, Csf1, Csgalnact1, Csk, Csmd1, Csmd2, Csnk1a1, Csnk1d, Csnk1e, Csnk1g2, Csnk2a2, Cspg5, Cspp1, Csrnp2, Cstf2, Ctbp1, Ctbp2, Ctbs, Ctcf, Ctdp1, Ctdsp1, Ctdspl, Ctdspl2,
Cth, Ctnna1, Ctnna2, Ctnnal1, Ctnnb1, Ctnnbip1, Ctnnd2, Ctps1, Ctsa, Ctsb, Ctsc, Ctsd, Ctsh, Ctu2, Ctxn1, Ctxnd1, Cuedc1, Cul1, Cul2, Cul3, Cul4a, Cul5, Cutc, Cux1, Cux2,
Cwc27, Cxcl5, Cxxc4, Cxxc5, Cyb561, Cyb561d1, Cyb5b, Cyb5r4, Cyb5rl, Cyba, Cyc1, Cyfip1, Cyfip2, Cyhr1, Cyp3a11, Cyp46a1, Cyp51, Cyren, Cyria, Cyrib, Cys1, Cysrt1, Cystm1, Cyth1, Cyth2,
Cyth3, D16Ertd472e, D17H6S53E, D3Ertd751e, D5Ertd579e, D630045J12Rik, D930048N14Rik, Dab1, Dab2ip, Dact1, Dact2, Dact3, Dagla, Dap, Dap3, Dapk1, Dapk2, Dars1, Daxx, Dazap1, Dazap2, Dazl, Dbf4, Dbil5, Dbn1,
Dbndd2, Dbp, Dbr1, Dcaf10, Dcaf11, Dcaf13, Dcaf5, Dcaf6, Dcaf8, Dcbld1, Dchs1, Dclk2, Dclre1a, Dcp1a, Dcp2, Dcph1, Dctd, Dctn1, Dcun1d1, Ddah2, Ddb2, Ddhd1, Ddhd2, Ddi2, Ddost,
Ddr1, Ddrgk1, Ddx1, Ddx11, Ddx20, Ddx23, Ddx25, Ddx4, Ddx50, Ddx51, Ddx54, Ddx55, Ddx56, Ddx6, Decr1, Dedd, Def8, Degs1, Dek, Dennd10, Dennd11, Dennd1a, Dennd1b, Dennd4a, Dennd4b,
Dennd5a, Dennd5b, Dennd6a, Dennd6b, Denr, Depdc5, Depdc7, Deptor, Derl1, Derpc, Desi1, Desi2, Dffb, Dgat1, Dgcr2, Dgcr6, Dgcr8, Dgka, Dgkd, Dgkg, Dgki, Dgkq, Dgkz, Dhcr24, Dhrs13,
Dhrs3, Dhrs4, Dhrs7, Dhrs9, Dhtkd1, Dhx15, Dhx29, Dhx30, Dhx32, Dhx33, Dhx38, Diablo, Diaph2, Dicer1, Dido1, Dimt1, Dio1, Dio3, Dip2a, Dip2b, Dip2c, Dipk1a, Dipk1b, Dipk2a, Diras1,
Diras2, Dis3l, Dis3l2, Disp1, Dixdc1, Dlat, Dlg1, Dlg3, Dlg5, Dlgap1, Dlgap3, Dlgap4, Dlk1, Dlk2, Dll3, Dlst, Dlx1, Dmap1, Dmgdh, Dmrt3, Dmrtb1, Dmtf1, Dmxl1, Dmxl2, Dna2,
Dnaaf1, Dnaaf10, Dnaaf19, Dnai1, Dnai4, Dnaja1, Dnaja2, Dnaja4, Dnajb1, Dnajb14, Dnajb2, Dnajb4, Dnajb9, Dnajc1, Dnajc11, Dnajc13, Dnajc14, Dnajc17, Dnajc21, Dnajc24, Dnajc25, Dnajc3, Dnajc5, Dnajc7, Dnajc8,
Dnajc9, Dnal4, Dnase2a, Dnm1, Dnm1l, Dnm2, Dnm3, Dnmt3a, Dnmt3b, Dnpep, Dnttip1, Doc2a, Dock10, Dock11, Dock3, Dock4, Dock5, Dock6, Dock7, Dock8, Dock9, Dok1, Dok6, Dok7, Donson,
Dop1a, Dop1b, Dot1l, Dpagt1, Dpf1, Dpm1, Dpp4, Dpp8, Dpp9, Dpy19l1, Dpy19l4, Dpy30, Dpysl2, Dr1, Dram1, Drap1, Drc10, Drc8, Drd2, Drg2, Dscam, Dscaml1, Dsel, Dst, Dstyk,
Dtd2, Dtnb, Dtnbp1, Dtwd1, Dtwd2, Dus2, Dusp1, Dusp10, Dusp11, Dusp12, Dusp14, Dusp16, Dusp2, Dusp22, Dusp4, Dusp7, Dut, Duxf4, Dvl1, Dvl3, Dync1h1, Dync2h1, Dync2i1, Dynll1, Dynll2,
Dynlrb1, Dyrk1a, Dyrk1b, Dyrk2, Dyrk3, Dysf, Dzip3, E030030I06Rik, E130114P18Rik, E130116L18Rik, E2f1, E2f3, E2f4, E2f5, E2f7, E2f8, Eaf1, Eaf2, Eapp, Ears2, Ebag9, Ebf4, Ebpl, Ecd, Ece1,
Ece2, Ecel1, Echdc2, Echs1, Eci1, Eci2, Ecpas, Eda, Edc4, Edem1, Edf1, Edn3, Eea1, Eed, Eef1a1, Eef1akmt2, Eef1akmt4, Eef1d, Eef1g, Eef2k, Eef2kmt, Eefsec, Eeig1, Eeig2, Eepd1,
Efcab7, Efcab9, Efcc1, Efemp2, Efhd2, Efna5, Efnb2, Efr3a, Efr3b, Eftud2, Egfl7, Egln1, Egln2, Egln3, Egr1, Egr2, Ehbp1, Ehbp1l1, Ehd1, Ehd4, Ehmt1, Ehmt2, Ei24, Eif1a, Eif1ad,
Eif1ax, Eif1b, Eif2a, Eif2ak4, Eif2b3, Eif2b4, Eif3b, Eif3j1, Eif3m, Eif4a1, Eif4a2, Eif4b, Eif4e, Eif4e2, Eif4e3, Eif4ebp1, Eif4ebp2, Eif4enif1, Eif4g1, Eif4g2, Eif4h, Eif5, Eif5a, Eif5a2, Eif5b,
Elac1, Elapor2, Elavl1, Elf1, Elf2, Elf4, Elfn1, Elfn2, Elk3, Elk4, Ell, Ell2, Ell3, Elmo1, Elmo2, Eloa, Elob, Elovl2, Elovl4, Elovl7, Elp2, Elp5, Emc8, Emd, Eme2,
Emid1, Eml1, Eml3, Eml4, Emx2, Enah, Enc1, Endov, Engase, Eno1, Enoph1, Enpp1, Enpp4, Entpd5, Entpd7, Entr1, Entrep1, Entrep2, Eogt, Ep300, Ep400, Epb41, Epb41l2, Epb41l5, Epc1,
Epc2, Epha6, Ephb2, Ephb6, Ephx4, Epm2aip1, Epn1, Epn2, Epo, Eps15, Eps8, Erbb4, Erbin, Erc1, Erc2, Ercc2, Ercc4, Erfe, Erg28, Ergic1, Ergic3, Eri1, Erich1, Erich2, Erich6,
Erlec1, Erlin1, Erlin2, Ermap, Ermp1, Ern1, Ero1a, Ero1b, Erp29, Erp44, Esam, Esd, Espn, Esrra, Esyt3, Etnk1, Ets1, Ets2, Etv3, Etv5, Etv6, Eva1b, Eva1c, Evi5, Evpl,
Exoc2, Exoc3, Exoc5, Exoc6, Exosc3, Exosc7, Exosc8, Ext1, Ext2, Extl3, Eya1, Eya2, Ezh2, Ezr, F2r, Fa2h, Faah, Faap100, Fads1, Fads6, Faf1, Fahd1, Faim, Fam114a1, Fam117a,
Fam117b, Fam120a, Fam120c, Fam124a, Fam131c, Fam13b, Fam149b, Fam161a, Fam162a, Fam167a, Fam168b, Fam169a, Fam171a1, Fam171a2, Fam171b, Fam184a, Fam193a, Fam193b, Fam199x, Fam20b, Fam20c, Fam217b, Fam219a, Fam219b, Fam220a,
Fam221a, Fam222a, Fam227b, Fam241a, Fam241b, Fam3c, Fam43a, Fam53a, Fam53b, Fam53c, Fam72a, Fam76a, Fam76b, Fam78a, Fam78b, Fam89b, Fam8a1, Fam98c, Fanca, Fancc, Fance, Fank1, Far1, Farp1, Farp2,
Fars2, Farsb, Fasn, Fastk, Fbn2, Fbrsl1, Fbxl14, Fbxl16, Fbxl17, Fbxl3, Fbxl4, Fbxl6, Fbxl7, Fbxl8, Fbxo10, Fbxo11, Fbxo21, Fbxo22, Fbxo3, Fbxo30, Fbxo31, Fbxo33, Fbxo34, Fbxo36, Fbxo4,
Fbxo43, Fbxo45, Fbxo7, Fbxo9, Fbxw11, Fbxw2, Fbxw4, Fbxw7, Fbxw8, Fcho1, Fchsd2, Fdx1, Fdxr, Fech, Fem1b, Fem1c, Fermt2, Fez2, Fgd5, Fgd6, Fgf13, Fgf18, Fgf22, Fgf9, Fgfr2,
Fgfr3, Fgfrl1, Fhdc1, Fhip1b, Fhip2a, Fhip2b, Fhl1, Fhl4, Fhod1, Fhod3, Fibcd1, Fibp, Filip1l, Fip1l1, Fkbp10, Fkbp1a, Fkbp3, Fkbp4, Fkbp5, Fkbp8, Fkbp9, Fkrp, Flcn, Flii, Flot2,
Flt3, Flvcr1, Flywch1, Fmc1, Fmn2, Fmnl1, Fmnl2, Fmnl3, Fmr1, Fnbp1, Fnbp1l, Fndc3a, Fndc3b, Fndc4, Fndc5, Fnip2, Fnta, Fos, Fosl2, Foxa1, Foxa3, Foxd2, Foxe3, Foxf1, Foxf2,
Foxj2, Foxj3, Foxk1, Foxk2, Foxm1, Foxn2, Foxn3, Foxo1, Foxo3, Foxo6, Foxp1, Foxp4, Foxq1, Fra10ac1, Fras1, Frat1, Frat2, Frem2, Frg2f1, Frmd4a, Frmd4b, Frmd6, Frmpd1, Frrs1l, Frs2,
Frs3, Fry, Fscn1, Fst, Fstl3, Fubp1, Fubp3, Furin, Fus, Fut8, Fxn, Fxr1, Fxyd5, Fyttd1, Fzd5, Fzd6, Fzd7, Fzd9, Fzr1, G2e3, Gab2, Gabbr1, Gabbr2, Gabpa, Gabpb1,
Gabpb2, Gabra2, Gabrb3, Gabrg3, Gadd45a, Gak, Gale, Galnt1, Galnt10, Galnt12, Galnt13, Galnt14, Galnt2, Galnt3, Galnt4, Galnt9, Gan, Gapdh, Gapvd1, Garem2, Garnl3, Garre1, Gars1, Gas2, Gas2l1,
Gata4, Gatad1, Gatad2b, Gatd1, Gba2, Gbe1, Gbx1, Gcc2, Gclc, Gclm, Gcn1, Gcnt1, Gda, Gde1, Gdf10, Gdf11, Gdi2, Gdnf, Gdpd5, Gdpgp1, Gemin2, Gemin4, Gemin7, Gen1, Get4,
Gfer, Gfi1b, Gfod1, Gfpt1, Gfpt2, Gfra1, Gfra2, Gfra4, Gga2, Gga3, Ggact, Ggh, Ggnbp2, Ggps1, Ggt7, Ggta1, Ghr, Gid4, Gid8, Gigyf2, Gin1, Ginm1, Gins1, Gins2, Gipc2,
Gipc3, Git1, Git2, Gja3, Gjd2, Gkap1, Glcci1, Glce, Gli3, Glis1, Glis2, Glis3, Glmn, Glrb, Glrx2, Glrx3, Glrx5, Gls, Gls2, Gltp, Glud1, Glul, Glyr1, Gm10190, Gm10306,
Gm10308, Gm10392, Gm10549, Gm10643, Gm10645, Gm10715, Gm10717, Gm10718, Gm10719, Gm10720, Gm10721, Gm10722, Gm10762, Gm10800, Gm10840, Gm10961, Gm11168, Gm11175, Gm17535, Gm20431, Gm20503, Gm20518, Gm20532, Gm20696, Gm20708,
Gm21738, Gm21863, Gm21981, Gm21985, Gm21992, Gm27021, Gm27029, Gm28036, Gm28043, Gm28051, Gm29394, Gm29427, Gm2a, Gm3625, Gm37988, Gm42878, Gm43517, Gm49342, Gm5089, Gm527, Gm5447, Gm5464, Gm5468, Gm5475, Gm6658,
Gm7008, Gm9776, Gm9903, Gm9925, Gm9945, Gm9949, Gm9955, Gm9958, Gmcl1, Gmds, Gmeb2, Gmnn, Gna11, Gna12, Gna13, Gnai1, Gnai2, Gnai3, Gnao1, Gnaq, Gnas, Gnaz, Gnb1, Gnb1l, Gnb2,
Gnb4, Gne, Gng10, Gng12, Gng13, Gng5, Gng7, Gnl1, Gnl3, Gnpda1, Gnpnat1, Gnptab, Gns, Golga1, Golga4, Golga5, Golim4, Golm1, Golm2, Golph3, Gon7, Gopc, Gorasp2, Gpam, Gpat3,
Gpat4, Gpatch11, Gpatch2l, Gpbp1, Gpc1, Gpc3, Gpc4, Gpcpd1, Gpd1l, Gpd2, Gphn, Gpi1, Gpm6b, Gpn3, Gpr12, Gpr137c, Gpr153, Gpr155, Gpr157, Gpr160, Gpr162, Gpr180, Gpr27, Gpr45, Gpr63,
Gpr75, Gpr85, Gprc5b, Gprin1, Gps1, Gpsm1, Gramd1a, Gramd1b, Gramd2b, Gramd4, Grb10, Grb14, Grb2, Grcc10, Greb1, Grem2, Grhl1, Grik4, Grin2c, Grina, Grip1, Grk2, Grk4, Grk6, Grm8,
Grsf1, Grtp1, Gsap, Gsdmd, Gse1, Gsg1l, Gsk3a, Gsk3b, Gsn, Gspt1, Gstcd, Gstz1, Gtf2a1, Gtf2b, Gtf2e2, Gtf2h2, Gtf2i, Gtf3c3, Gtpbp2, Gtpbp6, Gucd1, Guf1, Guk1, Gxylt1, Gyg1,
Gys1, H1f1, H1f2, H1f3, H2ac10, H2ac11, H2ac12, H2ac13, H2ac15, H2ac22, H2ac23, H2ac4, H2ac6, H2ac7, H2ac8, H2ax, H2az1, H2az2, H2bc12, H2bc14, H2bc18, H2bc22, H2bc3, H2bc4, H2bc7,
H2bc9, H3-3a, H3c1, H3c2, H4c1, H6pd, Hacd1, Hacd2, Hace1, Hagh, Has3, Haus2, Haus4, Haus8, Hbp1, Hccs, Hcfc2, Hcn1, Hcn2, Hcn3, Hcn4, Hdac1, Hdac5, Hdac7, Hddc2,
Hddc3, Hdgf, Hdgfl2, Hdgfl3, Hdlbp, Heatr5a, Heatr5b, Heatr6, Heca, Hectd1, Hectd2, Hectd4, Hecw2, Heg1, Helq, Henmt1, Herc1, Herc2, Herc3, Herc4, Hes1, Hes5, Hexd, Hexim1, Hexim2,
Hey2, Heyl, Hfe, Hhex, Hhip, Hibadh, Hibch, Hic1, Hic2, Hilpda, Hip1r, Hipk1, Hipk2, Hipk3, Hira, Hist1h2ap, Hivep1, Hivep2, Hivep3, Hjurp, Hlcs, Hlf, Hlx, Hmbs, Hmces,
Hmg20a, Hmg20b, Hmga1, Hmga2, Hmgb1, Hmgb3, Hmgcr, Hmgn1, Hmgn2, Hmox1, Hmox2, Hmx1, Hmx2, Hnrnpa0, Hnrnpa2b1, Hnrnpa3, Hnrnpd, Hnrnpdl, Hnrnpf, Hnrnph3, Hnrnpk, Hnrnpl, Hnrnpll, Hnrnpr, Hnrnpu,
Hnrnpul1, Homer1, Homer2, Homer3, Hook1, Hook3, Hopx, Hormad2, Hoxa10, Hoxa4, Hoxc10, Hoxc5, Hoxd13, Hoxd8, Hp1bp3, Hpca, Hpcal1, Hprt1, Hps4, Hps6, Hras, Hrh1, Hrh3, Hrk, Hs2st1,
Hs3st4, Hs6st1, Hs6st3, Hsd17b8, Hsf4, Hsf5, Hsp90aa1, Hsp90ab1, Hspa12b, Hspa4, Hspa4l, Hspd1, Hspe1, Hspg2, Htatip2, Htr1d, Htr6, Htr7, Htra2, Hunk, Hus1, Hyal2, Hycc1, Hyi, Hyls1,
Hyou1, Iars2, Iba57, Ica1, Ica1l, Icam1, Ice1, Icmt, Id3, Id4, Idh1, Idh2, Ier5, Iffo2, Ifih1, Ifitm10, Ifnar1, Ifnar2, Ifngr1, Ifngr2, Ift20, Ift25, Ift46, Ift54, Ift80,
Ift81, Ift88, Igdcc3, Igdcc4, Igf1r, Igf2, Igf2bp2, Igf2bp3, Igf2r, Igfbp4, Ighmbp2, Iglon5, Igsf3, Igsf8, Ihh, Ikbip, Ikzf2, Ikzf3, Il10rb, Il11, Il17ra, Il1b, Il1r1, Il1rap, Il6ra,
Il6st, Ildr2, Ilf3, Ilk, Ilkap, Ilrun, Immp2l, Impa1, Impa2, Impdh1, Inafm2, Inca1, Inf2, Ing1, Ing2, Ing3, Ing5, Inhca, Inka2, Ino80, Ino80d, Inpp1, Inpp4b, Inpp5a, Inpp5e,
Inppl1, Insl6, Insyn1, Ints10, Ints11, Ints12, Ints14, Ints2, Ints5, Ints6, Invs, Ip6k1, Ipmk, Ipo5, Ippk, Iqcb1, Iqch, Iqgap1, Iqgap2, Iqsec1, Iqsec2, Iqsec3, Irak2, Ireb2, Irf1,
Irf2, Irf2bp2, Irf3, Irf5, Irf8, Irs1, Irs2, Irx2, Irx4, Isca2, Iscu, Isg20l2, Ism2, Isoc1, Isy1, Itga2b, Itga4, Itga6, Itga9, Itgal, Itgav, Itgb3, Itgb3bp, Itgb4, Itm2b,
Itm2c, Itpa, Itpk1, Itpka, Itpkc, Itpr1, Itpr2, Itpr3, Itprid2, Itsn1, Itsn2, Ivns1abp, Izumo4, Jade1, Jade2, Jade3, Jag1, Jag2, Jak2, Jakmip3, Jarid2, Jdp2, Jhy, Jkamp, Jmjd1c,
Jmjd6, Josd1, Jph1, Jpt1, Jpt2, Jtb, Junb, Jup, Kalrn, Kank2, Kansl1, Kansl1l, Kansl3, Kars1, Kat14, Kat2a, Kat2b, Kat6a, Kat6b, Katna1, Katnal1, Kbtbd2, Kbtbd7, Kcmf1, Kcna2,
Kcna3, Kcnb1, Kcnc1, Kcnc3, Kcnc4, Kcnd2, Kcnd3, Kcng1, Kcng2, Kcng3, Kcnh1, Kcnh2, Kcnh3, Kcnh4, Kcnip1, Kcnip4, Kcnj11, Kcnj12, Kcnj4, Kcnk3, Kcnk6, Kcnma1, Kcnmb4, Kcnq1, Kcnq2,
Kcnq3, Kcnq4, Kcnq5, Kcnt1, Kctd1, Kctd10, Kctd12, Kctd13, Kctd15, Kctd18, Kctd19, Kctd2, Kctd20, Kctd21, Kctd5, Kctd6, Kctd9, Kdelr1, Kdelr2, Kdelr3, Kdm1a, Kdm1b, Kdm2b, Kdm3a, Kdm3b,
Kdm5a, Kdm5b, Kdm6a, Kdm7a, Kdsr, Keap1, Khdc4, Khdrbs1, Khdrbs2, Khnyn, Kiaa0100, Kiaa1522, Kif13a, Kif13b, Kif17, Kif19a, Kif1b, Kif1c, Kif20b, Kif21b, Kif2a, Kif7, Kifap3, Kifc2, Kifc3,
Kiss1r, Kiz, Kl, Klc1, Klc3, Klf10, Klf11, Klf13, Klf16, Klf2, Klf3, Klf4, Klf5, Klf7, Klhdc1, Klhdc10, Klhdc2, Klhl11, Klhl12, Klhl15, Klhl17, Klhl2, Klhl22, Klhl25, Klhl26,
Klhl28, Klhl29, Klhl35, Klhl36, Klhl42, Klhl8, Klhl9, Kmt2a, Kmt2b, Kmt2d, Kmt2e, Kmt5a, Kmt5b, Kpna1, Kpna2, Kpna3, Kpna4, Kpnb1, Kras, Krcc1, Kremen1, Krit1, Krt80, Krtcap3, Ksr1,
Ksr2, Kxd1, Kyat3, L3hypdh, L3mbtl3, Lacc1, Lactb, Lamc1, Lamtor2, Lap3, Larp1, Larp1b, Larp4, Larp4b, Lasp1, Lats1, Lats2, Lbh, Lbr, Lbx1, Lck, Lcor, Lcorl, Lcp1, Ldb1,
Ldlrad3, Ldlrad4, Ldlrap1, Lef1, Lefty1, Lemd1, Lemd2, Lemd3, Leo1, Lepr, Letm2, Letmd1, Lfng, Lgals1, Lgals3, Lgals8, Lgalsl, Lgi2, Lgi3, Lgr4, Lhfpl2, Lhfpl4, Lhx2, Lhx3, Lif,
Lifr, Lima1, Limd1, Limd2, Limk1, Limk2, Lims1, Lin54, Lin9, Lingo2, Litaf, Llgl1, Llgl2, Lmbr1l, Lmf2, Lmln, Lmna, Lmnb1, Lmo2, Lmo4, Lmtk2, Lnpep, Lnpk, Lnx2, Lonp1,
Lonrf1, Loxl3, Loxl4, Lpar1, Lpar3, Lpcat1, Lpcat4, Lpgat1, Lpin2, Lrba, Lrch1, Lrfn1, Lrfn4, Lrfn5, Lrig1, Lrig2, Lrig3, Lrmda, Lrp10, Lrp11, Lrp12, Lrp3, Lrp4, Lrp5, Lrp6,
Lrp8, Lrrc1, Lrrc10b, Lrrc14, Lrrc24, Lrrc36, Lrrc41, Lrrc42, Lrrc47, Lrrc56, Lrrc57, Lrrc58, Lrrc59, Lrrc63, Lrrc73, Lrrc75a, Lrrc8a, Lrrc8b, Lrrc8c, Lrrc8d, Lrrfip1, Lrrfip2, Lrrk1, Lrrk2, Lsm14a,
Lsm14b, Lsm2, Lsm3, Lsm6, Lss, Ltbp4, Ltbr, Ltc4s, Luc7l2, Luc7l3, Luzp1, Lxn, Ly6h, Lyar, Lynx1, Lypd6, Lypd6b, Lypla1, Lyrm2, Lyrm4, Lyrm9, Lyset, Lysmd2, Lysmd3, Lzic,
Lzts2, Lzts3, Macf1, Macir, Macroh2a1, Mad1l1, Mad2l1, Madd, Maea, Maf, Mafa, Maff, Magi1, Magi3, Maip1, Mal2, Malt1, Maml1, Maml3, Man1a, Man1a2, Man1c1, Man2a2, Man2c1, Maneal,
Map1lc3a, Map1lc3b, Map2, Map2k1, Map2k2, Map2k3, Map2k5, Map3k1, Map3k10, Map3k14, Map3k15, Map3k20, Map3k4, Map3k5, Map3k7, Map3k9, Map4, Map4k2, Map4k3, Map4k4, Map4k5, Map7, Map7d1, Map9, Mapk1,
Mapk11, Mapk14, Mapk1ip1, Mapk3, Mapk4, Mapk6, Mapk8, Mapk8ip1, Mapk8ip3, Mapk9, Mapkap1, Mapkapk2, Mapkapk5, Mapre1, Mapre2, Mapt, Marchf2, Marchf3, Marchf5, Marchf6, Marchf7, Marchf8, Marchf9, Marf1, Mark2,
Mark4, Mars2, Marveld1, Marveld2, Maskbp3, Mast1, Mast2, Mast4, Mastl, Mat2a, Matr3, Mb21d2, Mbd2, Mbd3, Mbd6, Mblac2, Mbnl1, Mboat1, Mboat2, Mbtd1, Mbtps1, Mbtps2, Mcee, Mcf2l, Mcfd2,
Mcl1, Mcm3ap, Mcm6, Mcm7, Mcph1, Mcrip1, Mcrip2, Mctp1, Mcu, Mcur1, Mdga1, Mdh2, Mdm2, Mdp1, Me2, Meaf6, Med12, Med12l, Med13, Med13l, Med15, Med17, Med26, Med7, Mef2a,
Mef2d, Megf9, Mei1, Mei4, Meioc, Meiosin, Meis1, Meis3, Memo1, Mesd, Met, Metap1, Metrnl, Mettl14, Mettl16, Mettl23, Mettl25b, Mettl26, Mettl3, Mettl5, Mettl6, Mettl8, Mex3b, Mex3c, Mfap3l,
Mff, Mfn1, Mfsd11, Mfsd12, Mfsd2a, Mfsd2b, Mfsd6, Mgat1, Mgat3, Mgat4a, Mgat5, Mgat5b, Mgll, Mgme1, Mgrn1, Mgst3, Mia2, Mia3, Mib1, Mib2, Mical2, Micall1, Micu1, Micu2, Mid1,
Mid1ip1, Mid2, Mideas, Midn, Mier1, Mier2, Mier3, Mif4gd, Mindy1, Mindy2, Mindy3, Mink1, Mios, Mipol1, Mis18bp1, Misp3, Mitf, Mix23, Mki67, Mkln1, Mknk1, Mknk2, Mkrn1, Mkrn2, Mlec
